# regulation of DNA-templated transcription elongation

Organism: Danio rerio
Source: Gene Ontology annotations
Aspect: biological process
Evidence codes: IBA biological aspect of ancestor; IEA electronic annotation; ISS sequence or structural similarity

Any process that modulates the frequency, rate or extent of transcription elongation, the extension of an RNA molecule after transcription initiation and promoter clearance by the addition of ribonucleotides catalyzed by a DNA-dependent RNA polymerase.

Genes annotated directly (2):
- supt5h (SPT5 homolog, DSIF elongation factor subunit): involved in, IEA
- znf326 (zinc finger protein 326): involved in, ISS; IBA

Further genes annotated to more specific terms (17):
- brd4 (bromodomain containing 4)
- ccnk (cyclin K)
- ccnt1 (cyclin T1)
- ccnt2a (cyclin T2a)
- cdc73 (cell division cycle 73, Paf1/RNA polymerase II complex component, homolog (S. cerevisiae))
- cdk12 (cyclin dependent kinase 12)
- cdk13 (cyclin dependent kinase 13)
- ell2 (elongation factor for RNA polymerase II 2)
- gtf2f1 (general transcription factor IIF subunit 1)
- rnf168 (ring finger protein 168)
- rnf8 (ring finger protein 8, E3 ubiquitin protein ligase)
- si:ch73-61d6.3 (si:ch73-61d6.3)
- trim33 (tripartite motif containing 33)
- wdr82 (WD repeat domain 82)
- zc3h4 (zinc finger CCCH-type containing 4)
- zc3h6 (zinc finger CCCH-type containing 6)
- zmynd11 (zinc finger, MYND-type containing 11)

Identifier: GO:0032784
Synonyms: regulation of DNA-dependent transcription, elongation; regulation of DNA-templated transcription, elongation; regulation of transcription elongation, DNA-dependent
Parent terms: is a regulation of DNA-templated transcription
Regulates: regulates DNA-templated transcription elongation
Child terms with annotated genes: negative regulation of DNA-templated transcription, elongation (6); positive regulation of DNA-templated transcription, elongation (12); regulation of transcription elongation by RNA polymerase II (13)
